Gene set: BIOCARTA_TUBBY_PATHWAY
Species: Mus musculus
Database: MSigDB 2026.2.Mm, BioCarta pathways
Description: G-Protein Signaling Through Tubby Proteins

Members (5):
- Tub (TUB bipartite transcription factor)
- Htr2c (5-hydroxytryptamine (serotonin) receptor 2C)
- Chrm1 (cholinergic receptor, muscarinic 1, CNS)
- Plcb1 (phospholipase C, beta 1)
- Gnaq (guanine nucleotide binding protein, alpha q polypeptide)
